Organism: Homo sapiens
Source: miEAA, miRWalk GO mature

microRNAs (22):
- hsa-let-7b-5p
- hsa-miR-1-3p
- hsa-miR-10a-5p
- hsa-miR-1260b
- hsa-miR-1301-3p
- hsa-miR-149-5p
- hsa-miR-15b-5p
- hsa-miR-16-5p
- hsa-miR-186-5p
- hsa-miR-18a-3p
- hsa-miR-193b-3p
- hsa-miR-210-3p
- hsa-miR-30a-3p
- hsa-miR-32-5p
- hsa-miR-324-5p
- hsa-miR-34a-5p
- hsa-miR-505-3p
- hsa-miR-652-3p
- hsa-miR-93-3p
- hsa-miR-93-5p
- hsa-miR-98-5p
- hsa-miR-99a-5p

microRNA set: GO0031080 nuclear pore outer ring
